Organism: Mus musculus
Source: Alliance of Genome Resources disease annotations
Evidence codes: IEA electronic annotation; TAS traceable author statement

Associated genes (1):
- Tpm1 (tropomyosin 1, alpha): implicated, TAS (Tg(Myh6-Tpm1*D175N)#Dfw) PMID:10400910; TAS (Tg(Myh6-Tpm1*E180G)57Dfw) PMID:21056571; TAS (Tg(Myh6-Tpm1*E180G)57Dfw) PMID:14575301; 1 more | implicated via orthology, IEA based on TPM1 (Hsa)

Disease: hypertrophic cardiomyopathy 3
A familial hypertrophic cardiomyopathy that has material basis in heterozygous mutation in the alpha-tropomyosin gene (TPM1) on chromosome 15q22.
Identifier: DOID:0110309
Synonyms: cardiomyopathy familial hypertrophic 3; CMH3
Parent terms: is a familial hypertrophic cardiomyopathy
